# cell proliferation in hindbrain

Organism: Danio rerio
Source: FishEnrichr library Phenotype GeneRIF
Set type: genes linked to the term through PubMed papers that mention both

Genes (14):
mt2, epha4a, ccndx, hoxb1b, egfl6, klf8, ogg1, gle1, appb, brd2a, notch1a, tp53, mtbl, met
